L-lactate dehydrogenase (NAD+) activity
Gallus gallus, Gene Ontology annotations

Catalysis of the reaction: (S)-lactate + NAD+ = pyruvate + NADH + H+.

Identifier: GO:0004459
Parent terms: is a L-2-hydroxycarboxylate dehydrogenase (NAD+) activity; is a L-lactate dehydrogenase activity
Aspect: molecular function
Evidence codes: IBA biological aspect of ancestor; IEA electronic annotation; ISS sequence or structural similarity

Genes annotated directly (3):
- UEVLD (UEV and lactate/malate dehyrogenase domains): enables, IEA
- LDHA (lactate dehydrogenase A): enables, IEA; IBA; ISS
- LDHB (lactate dehydrogenase B): enables, IEA; ISS; IBA
